# Nephrosclerosis

Organism: Homo sapiens
Source: miEAA, miRWalk Diseases mature

microRNAs (3):
- hsa-miR-429
- hsa-miR-200b-3p
- hsa-miR-200a-3p
